Organism: Canis lupus familiaris
Source: Gene Ontology annotations
Aspect: biological process
Evidence codes: IBA biological aspect of ancestor; IEA electronic annotation; ISS sequence or structural similarity

Genes annotated directly (7):
- CAV2 (caveolin 2): involved in, ISS
- LOC106557472 (torsin-1A-interacting protein 2-like): involved in, IBA; IEA
- ATL2 (atlastin GTPase 2): involved in, IBA
- ATL1 (atlastin GTPase 1): involved in, IBA
- JAGN1 (jagunal homolog 1): involved in, IEA; IBA
- LRRK2 (leucine rich repeat kinase 2): involved in, IBA; IEA
- RNF112 (ring finger protein 112): involved in, IBA

Genes annotated directly: involved in, IEA (10):
MAPK15, BNIP1, SEC16B, TOR1B, TMCC1, LNPK, SEC16A, VAPB, SEC31B, SEC31A

Further genes annotated to more specific terms (51):
- A0A8I3MU88
- ARL6IP1 (ARL6 interacting reticulophagy regulator 1)
- ATL3 (atlastin GTPase 3)
- BAG6 (BAG cochaperone 6)
- CAMLG (calcium modulating ligand)
- CCDC47 (coiled-coil domain containing 47)
- DMTN (dematin actin binding protein)
- EMC2 (ER membrane protein complex subunit 2)
- EMC3 (ER membrane protein complex subunit 3)
- EMC4 (ER membrane protein complex subunit 4)
- EMC6 (ER membrane protein complex subunit 6)
- EMC8 (ER membrane protein complex subunit 8)
- EMC9 (ER membrane protein complex subunit 9)
- GET1 (guided entry of tail-anchored proteins factor 1)
- GET3 (guided entry of tail-anchored proteins factor 3, ATPase)
- GET4 (guided entry of tail-anchored proteins factor 4)
- LOC481017 (ER membrane protein complex subunit 2-like)
- LOC489992 (nodal modulator 1)
- LPCAT3 (lysophosphatidylcholine acyltransferase 3)
- MMGT1 (membrane magnesium transporter 1)
- MYZAP (myocardial zonula adherens protein)
- NCLN (nicalin)
- RAB10 (RAB10, member RAS oncogene family)
- RAB18 (RAB18, member RAS oncogene family)
- RAB5IF (RAB5 interacting factor)
- REEP1 (receptor accessory protein 1)
- REEP2 (receptor accessory protein 2)
- REEP3 (receptor accessory protein 3)
- REEP4 (receptor accessory protein 4)
- RETREG3 (reticulophagy regulator family member 3)
- RTN1 (reticulon 1)
- RTN2 (reticulon 2)
- RTN3 (reticulon 3)
- RTN4 (reticulon 4)
- SEC61A1 (SEC61 translocon subunit alpha 1)
- SGTA (small glutamine rich tetratricopeptide repeat co-chaperone alpha)
- SHTN1 (shootin 1)
- STEEP1 (STING1 ER exit protein 1)
- STX18 (syntaxin 18)
- TMCO1 (transmembrane and coiled-coil domains 1)
- TMEM147 (transmembrane protein 147)
- TMEM170A (transmembrane protein 170A)
- TMEM33 (transmembrane protein 33)
- TRAM1 (translocation associated membrane protein 1)
- TRAM1L1 (translocation associated membrane protein 1 like 1)
- TRAM2 (translocation associated membrane protein 2)
- UBL4A (ubiquitin like 4A)
- VCPIP1 (valosin containing protein interacting protein 1)
- WDR83OS (WD repeat domain 83 opposite strand)
- WNK1 (WNK lysine deficient protein kinase 1)
- ZFYVE27 (zinc finger FYVE-type containing 27)

GO term: endoplasmic reticulum organization
A process that is carried out at the cellular level which results in the assembly, arrangement of constituent parts, or disassembly of the endoplasmic reticulum.
Identifier: GO:0007029
Synonyms: endoplasmic reticulum organisation; ER organisation
Parent terms: is a organelle organization; part of endomembrane system organization
Child terms with annotated genes: endoplasmic reticulum membrane fusion (4); protein insertion into ER membrane (27); endoplasmic reticulum localization (1); endoplasmic reticulum polarization (1); endoplasmic reticulum tubular network organization (21); endoplasmic reticulum membrane organization (14)
